# MSC (musculin)

Organism: Homo sapiens
Source: ChEA3 tissue library, fibroblast
Content: genes co-expressed with the factor in samples of this tissue

Co-expressed genes (300):
RP11-19J3.5 OR7E108P AC108059.4 WARS1 SPSB1 CTD-2342N23.2 LURAP1L RELB COL4A2 STC2 LGALS3BP Z69890.1 SLC39A13 INHBA COL4A1 SPARC FNDC1 MTCO3P11 TYMP TRIB3 SQSTM1 F2R FMOD BMP1 XBP1
C1S TRIM47 JUNB MICAL2 BGN IER3 TMEM165 POSTN ARHGEF2 IL15RA KDM6B ANGPTL4 SYNPO ZC3H12A ADAMTS12 APOL1 SPON2 AGT VCAN NFKBIA ADAMTS10 IGFBP7 C11orf96 ZNF469 CEBPB
WIPI1 CNN3 CIMAP1B RUSC2 PNRC1 TNFRSF1A TNFAIP6 VIP RBCK1 CDC42EP1 BHLHE40 CXCL3 MPZL1 MAP1LC3B PALLD UBAP1 VEGFA UBTD1 PPP1R15A MAF1 TNFAIP3 RAB32 UCHL1 OSMR BMP4
KCTD11 EDIL3 ENG DDAH2 EFEMP2 PLD3 BPGM RRAGA RPL39P26 CFB BCL3 GRN HSPB1 GATA6 TPST1 PLOD1 CH507-396I9.7 COL4A4 DEPP1 PDLIM7 LAPTM4A FAM174A CXCL2 RARRES2 TSKU
SELENOM AFAP1 P3H1 PDIA3 MXD1 PTX3 TXNIP ABHD4 PLXDC2 TEX38 F2RL2 DACT1 CXCL10 FNDC3B HSF1 MTATP6P11 PRSS23 MAFK CD276 NRBP1 ICAM1 RGCC UBALD1 CSGALNACT2 UNC5B
SERPINH1 FHL3 CHAC1 RP11-47G11.2 FILIP1L IL33 GEM TMEM184B HOXB2 SUSD6 DEPTOR FOXS1 IFNGR2 TGFB1I1 CDKN2B SPNS1 C1R RNH1 COL3A1 BMP6 FCGRT TOM1 TSLP HSPG2 TMEM115
ACTA2 MAP1LC3A ACVR1 RGS3 NFE2L2 PML PDLIM3 ATF5 CCN2 KRTAP21-2 TNS1 RCN1 RABAC1 COX5BP3 KRT7 C11orf24 SHISA4 ADORA2BP1 CHPF CTSA TNFRSF12A CEBPD PXDC1 IL16 PSMB10
RAB6A AC010970.2 CYGB EPAS1 DDIT4 DNAL4 SPATA2L GALNS HMCN1 PRAF2 COL5A1 PAPPA2 EDNRA ACKR3 PTTG1IP PLPPR2 ELK1 ARSA PDLIM2 TINAGL1 ITM2B FIBIN ERN1 MYDGF CXCL8
TBC1D10A SLC35B2 TALDO1 MEDAG ADAM19 IL4R PSKH1 HSPB8 ITPRIP TNIP1 GUK1 ITGA11 SEL1L3 TP53I13 ABL1 TAGLN YIPF3 RTL8C CLUHP10 SDF4 PTP4A1 TAP1 PDGFRB ADAMTS2 EMID1
ITGA1 FBXW5 TGFBI GPR84 LRRC32 STAT1 TSPAN8 NAPA SH3PXD2B CACNG6 PLEKHF1 ERICH2 VGLL4 SMOX PARP10 PALM2AKAP2 ABHD16A IL4I1 USP18 KLHL5 CHRDL2 C3 P4HA1 TAX1BP3 SERPINF1
B4GALT7 CYP7B1 COPE TFG CSF2RB CXCL6 COL1A1 IL6 HLA-E VIPR1 PEPD CHIC2 KDELR2 ANXA5 COL4A3 SLFN5 HSD11B1 MAFG SNAI2 FGF16 TMED3 MRTFA GLB1 FAM234A PLOD3
TGM2 NDEL1 TSPO MPG KSR1 ITGAV SDC2 GYPC DYSF JOSD2 PEDS1-UBE2V1 LARP6 AHR OPTN BCL6 SUMF1 ASB1 CPQ CFH SBNO2 STK38L CDH13 NR1H2 ST3GAL1 SLC75A1
